Noonan syndrome
Xenopus laevis, Alliance of Genome Resources disease annotations

A RASopathy that is characterized by mildly unusual facial features, short stature, heart defects, bleeding problems, skeletal malformations, and many other signs and symptoms.

Identifier: DOID:3490
Synonyms: familial Turner syndrome; female pseudo Turner syndrome; male Turner's syndrome; Male Turner Syndrome; Noonan's syndrome; Noonan Ehmke Syndrome
Parent terms: is a monogenic disease; is a RASopathy; is a congenital heart disease; is a connective tissue disease; is a Craniofacial Abnormalities
Child terms with annotated genes: Noonan syndrome 2 (2); Noonan syndrome 3 (2); Noonan syndrome 4 (2); Noonan syndrome 5 (2); Noonan syndrome 6 (1); Noonan syndrome 7 (2); Noonan syndrome 8 (1); Noonan syndrome 9 (2); Noonan syndrome 10 (2); neurofibromatosis-Noonan syndrome (2); Noonan syndrome 13 (2); Noonan syndrome 11 (2); Noonan Like Syndrome (4)
Evidence codes: IEA electronic annotation

Associated genes (20):
- braf.L (B-Raf proto-oncogene, serine/threonine kinase L homeolog): implicated via orthology, IEA based on BRAF (Hsa)
- braf.S (B-Raf proto-oncogene, serine/threonine kinase S homeolog): implicated via orthology, IEA based on BRAF (Hsa)
- igf1.L (insulin like growth factor 1 L homeolog): marker via orthology, IEA based on IGF1 (Hsa)
- igf1.S (insulin like growth factor 1 S homeolog): marker via orthology, IEA based on IGF1 (Hsa)
- igfals.L (insulin like growth factor binding protein acid labile subunit L homeolog): marker via orthology, IEA based on IGFALS (Hsa)
- krasl.L (KRAS proto-oncogene, GTPase like L homeolog): implicated via orthology, IEA based on KRAS (Hsa)
- krasl.S (KRAS proto-oncogene, GTPase like S homeolog): implicated via orthology, IEA based on KRAS (Hsa)
- lztr1.L (leucine zipper like post translational regulator 1 L homeolog): implicated via orthology, IEA based on LZTR1 (Hsa)
- lztr1.S (leucine zipper like post translational regulator 1 S homeolog): implicated via orthology, IEA based on LZTR1 (Hsa)
- plat.L (plasminogen activator, tissue L homeolog): marker via orthology, IEA based on PLAT (Hsa)
- raf1.L (Raf-1 proto-oncogene, serine/threonine kinase L homeolog): implicated via orthology, IEA based on RAF1 (Hsa)
- raf1.S (Raf-1 proto-oncogene, serine/threonine kinase S homeolog): implicated via orthology, IEA based on RAF1 (Hsa)
- rasa2.L (RAS p21 protein activator 2 L homeolog): implicated via orthology, IEA based on RASA2 (Hsa)
- rit1.L (Ras-like without CAAX 1 L homeolog): implicated via orthology, IEA based on RIT1 (Hsa)
- serpine1.L (serpin peptidase inhibitor, clade E (nexin, plasminogen activator inhibitor type 1), member 1 L homeolog): marker via orthology, IEA based on SERPINE1 (Hsa)
- serpine1.S (serpin peptidase inhibitor, clade E (nexin, plasminogen activator inhibitor type 1), member 1 S homeolog): marker via orthology, IEA based on SERPINE1 (Hsa)
- sos1.L (SOS Ras/Rac guanine nucleotide exchange factor 1 L homeolog): implicated via orthology, IEA based on SOS1 (Hsa)
- sos1.S (SOS Ras/Rac guanine nucleotide exchange factor 1 S homeolog): implicated via orthology, IEA based on SOS1 (Hsa)
- spred2.L (sprouty related, EVH1 domain containing 2 L homeolog): implicated via orthology, IEA based on SPRED2 (Hsa)
- spred2.S (sprouty related, EVH1 domain containing 2 S homeolog): implicated via orthology, IEA based on SPRED2 (Hsa)

Further genes annotated to more specific terms (13):
- mapk1.L (mitogen-activated protein kinase 1 L homeolog)
- mapk1.S (mitogen-activated protein kinase 1 S homeolog)
- mras.L (muscle RAS oncogene homolog L homeolog)
- mras.S (muscle RAS oncogene homolog S homeolog)
- nf1.L (neurofibromin 1 L homeolog)
- nf1.S (neurofibromin 1 S homeolog)
- nras.L (neuroblastoma RAS viral (v-ras) oncogene homolog L homeolog)
- ppp1cb.L (protein phosphatase 1, catalytic subunit, beta isozyme L homeolog)
- ppp1cb.S (protein phosphatase 1, catalytic subunit, beta isozyme S homeolog)
- shoc2.L (SHOC2 leucine-rich repeat scaffold protein L homeolog)
- shoc2.S (SHOC2 leucine-rich repeat scaffold protein S homeolog)
- sos2.L (SOS Ras/Rho guanine nucleotide exchange factor 2 L homeolog)
- sos2.S (SOS Ras/Rho guanine nucleotide exchange factor 2 S homeolog)
